GO term: histone H3K36 methyltransferase activity
Species: Caenorhabditis elegans
Database: Gene Ontology annotations
Description: Catalysis of the reaction: S-adenosyl-L-methionine + histone H3 L-lysine (position 36) = S-adenosyl-L-homocysteine + histone H3 N6-methyl-L-lysine (position 36). This reaction is the addition of a methyl group to the lysine residue at position 36 of the histone H3 protein.
Identifier: GO:0046975
Synonyms: histone H3K36 methylase activity; histone lysine N-methyltransferase activity (H3-K36 specific); histone methylase activity (H3-K36 specific); histone methyltransferase activity (H3-K36 specific); histone-H3K36 methyltransferase activity
Parent terms: is a protein-lysine N-methyltransferase activity; is a histone H3 methyltransferase activity
Child terms with annotated genes: histone H3K36 dimethyltransferase activity (2)
Aspect: molecular function
Evidence codes: IBA biological aspect of ancestor; IDA direct assay; IMP mutant phenotype

Genes annotated directly (6):
- mes-4 (Histone-lysine N-methyltransferase mes-4): enables, IDA PMID:16968818; IMP PMID:16968818; IMP PMID:23103171; IMP PMID:31118512; 1 more
- set-18 (Histone-lysine N-methyltransferase set-18): enables, IDA PMID:29514099
- set-12 (SET domain-containing protein): enables, IBA
- lin-59 (putative histone-lysine N-methyltransferase lin-59): enables, IBA
- met-2 (Histone-lysine N-methyltransferase met-2): enables, IMP PMID:17634190
- met-1 (Histone-lysine N-methyltransferase): enables, IMP PMID:31118512; IBA
